osteoclastogenesis
Homo sapiens, Harmonizome dataset GeneRIF Biological Term Annotations

Set type: biological term
Association: gene-biological term associations from literature-supported statements describing functions of genes
Measurement: association by literature curation

Genes (80):
- CALCA (calcitonin related polypeptide alpha)
- IL22 (interleukin 22)
- WNT16 (Wnt family member 16)
- CSF2 (colony stimulating factor 2)
- STUB1 (STIP1 homology and U-box containing protein 1)
- KDM8 (lysine demethylase 8 (putative))
- SDC1 (syndecan 1)
- IL18 (interleukin 18)
- ADAMTS1 (ADAM metallopeptidase with thrombospondin type 1 motif 1)
- ADAM17 (ADAM metallopeptidase domain 17)
- MIF (macrophage migration inhibitory factor)
- MMP1 (matrix metallopeptidase 1)
- TCTA (T cell leukemia translocation altered)
- HMOX1 (heme oxygenase 1)
- TNFSF14 (TNF superfamily member 14)
- MAPK14 (mitogen-activated protein kinase 14)
- TXNIP (thioredoxin interacting protein)
- MIR33A (microRNA 33a)
- DKK1 (dickkopf Wnt signaling pathway inhibitor 1)
- PTHLH (parathyroid hormone like hormone)
- PPP2CA (protein phosphatase 2 catalytic subunit alpha)
- MFGE8 (milk fat globule EGF and factor V/VIII domain containing)
- TNFRSF11B (TNF receptor superfamily member 11b)
- DRD2 (dopamine receptor D2)
- CXCL10 (C-X-C motif chemokine ligand 10)
- IGF2 (insulin like growth factor 2)
- ID2 (inhibitor of DNA binding 2)
- DRD1 (dopamine receptor D1)
- PLD1 (phospholipase D1)
- ADIPOQ (adiponectin, C1Q and collagen domain containing)
- NFKB1 (nuclear factor kappa B subunit 1)
- HPSE (heparanase)
- SP7 (Sp7 transcription factor)
- ESR1 (estrogen receptor 1)
- PCDH7 (protocadherin 7)
- CSNK2A1 (casein kinase 2 alpha 1)
- SPI1 (Spi-1 proto-oncogene)
- MAPK3 (mitogen-activated protein kinase 3)
- CXCL12 (C-X-C motif chemokine ligand 12)
- HLA-DRB1 (major histocompatibility complex, class II, DR beta 1)
- TNFRSF11A (TNF receptor superfamily member 11a)
- TYROBP (transmembrane immune signaling adaptor TYROBP)
- SPP1 (secreted phosphoprotein 1)
- IL21 (interleukin 21)
- STAT6 (signal transducer and activator of transcription 6)
- LEP (leptin)
- DRD4 (dopamine receptor D4)
- OSCAR (osteoclast associated Ig-like receptor)
- RLN1 (relaxin 1)
- DRD3 (dopamine receptor D3)
- IRF8 (interferon regulatory factor 8)
- ICAM1 (intercellular adhesion molecule 1)
- MECOM (MDS1 and EVI1 complex locus)
- DRD5 (dopamine receptor D5)
- EGFR (epidermal growth factor receptor)
- IL17A (interleukin 17A)
- LIF (LIF interleukin 6 family cytokine)
- MIR125A (microRNA 125a)
- MAPK1 (mitogen-activated protein kinase 1)
- CXCL11 (C-X-C motif chemokine ligand 11)
- TRAF6 (TNF receptor associated factor 6)
- IL7 (interleukin 7)
- IFNB1 (interferon beta 1)
- LTF (lactotransferrin)
- TNFSF12 (TNF superfamily member 12)
- TNFSF11 (TNF superfamily member 11)
- INSL3 (insulin like 3)
- CSF1 (colony stimulating factor 1)
- BECN1 (beclin 1)
- KDR (kinase insert domain receptor)
- ANKH (ANKH inorganic pyrophosphate transport regulator)
- IL1B (interleukin 1 beta)
- TNF (tumor necrosis factor)
- MIR223 (microRNA 223)
- IL10 (interleukin 10)
- IL27 (interleukin 27)
- NFATC1 (nuclear factor of activated T cells 1)
- TNFSF10 (TNF superfamily member 10)
- CDH11 (cadherin 11)
- IL6 (interleukin 6)
